GO term: testosterone dehydrogenase (NAD+) activity
Species: Drosophila melanogaster
Database: Gene Ontology annotations
Description: Catalysis of the reaction: testosterone + NAD+ = androst-4-ene-3,17-dione + NADH.
Identifier: GO:0047035
Synonyms: testosterone 17-beta-dehydrogenase (NAD+) activity; testosterone 17b-dehydrogenase activity
Parent terms: is a 17-beta-hydroxysteroid dehydrogenase (NAD+) activity
Aspect: molecular function
Evidence codes: EXP inferred from experiment

Genes annotated directly (1):
- scu (scully): enables, EXP PMID:12917011
